Organism: Homo sapiens
Source: DSigDB
Evidence: PubChem bioassay activity

Targets (2):
- ESR1 (estrogen receptor 1): Potency 24.3365 uM
- KCNH2 (potassium voltage-gated channel subfamily H member 2): Potency 39.8107 uM

Compound: BENZYL SALICYLATE
